Set: NR5A2
Species: Mus musculus
Database: Enrichr library JASPAR PWM Mouse 2025
Set type: genes with a predicted binding motif of a transcription factor near the promoter
Resource: https://jaspar.elixir.no/

Genes (2500):
Zbtb40, Rora, Paf1, Lin9, Or52n1, Ttc14, Sco2, Spop, Arhgap11a, Lmcd1, Tacc3, Kcnq2, Mtor, Tmprss4, Usp48, Apcs, Nupr1, Fbxw20, Slc19a2, Or10w1, C1qa, Zfp740, KHDC3L, Gpr161, Col4a3,
Bzw2, Spata32, Tacr1, Cd47, Ttc27, Egln1, Ctxnd2, Fam107a, Dhx57, Ptp4a2, Gldn, Rpl8, MIURF, Ap1s3, Psmb11, Gcm1, Slc48a1, Dtd1, OR56B4, Focad, Acvrl1, Spata2l, Cdkl2, Rpl10l, Sack1c,
Fsaf1, Ncbp3, Inhca, C1qbp, Armcx2, Rpa3, Agr3, Kbtbd4, Mbip, Svs3a, Or6c70, Glmn, Snrnp200, Gtf3c4, OR10AG1, Kcnn1, Cenpt, Chrdl1, Sf3b5, Nelfb, Or6c1, Cisd1, Oxt, Wdr53, Lama4,
Itpka, Ccdc57, Bpifb2, Vegfb, Mafg, Aldh1l2, Rsrp1, Or5al1, Dll4, Lrrc38, Pudp, Commd5, Il2ra, Taf15, Dthd1, SLFN11, Nceh1, Nmnat3, Scart1, Sbds, Hspa14, Nprl2, Pnpla5, Kctd7, Styxl2,
Manf, Aadacl4, OR14A2, Krtap4-1, Gpr37, Ncoa3, Trex1, Rec8, Ldhal6b, Rps28, HLA-DOA, Rela, Pabpc6, Fpr1, Ep300, Col20a1, Gpx6, Tmod4, Kera, Slc5a8, Coro6, Mmp13, Ncbp2as2, Lcn12, Igfbp6,
Ucma, Aspscr1, Ear3, Krt5, Ush1c, Tspo, Ndufb2, HLA-DMB, Prnp, Gal3st3, Muc17, Prdm10, P2rx2, Polr2i, Adcyap1, Nop2, Catsper1, Nnmt, Ikzf1, Adam30, Ltb, Spats2, Tert, M1ap, Il17b,
Apol7a, Mrpl9, OR2AJ1, Mks1, Or10q1, Prr14, Hspbp1, Scd1, Catsperg2, Glb1l2, Ptpmt1, Ndufa8, Tekt5, Pepd, Mucl3, Snrnp25, Dffa, Comtd1, Plppr2, Cmc1, Ccdc196, B3gnt6, Tex51, Ift38, Tdp1,
Ppp1r42, ZNF831, Arl9, Stimate, H2bc13, Atp5mk, Arhgap1, Clec12a, Cd59a, Fam237b, Crnn, Exoc6, Plekhb2, Ces1g, Fkbp14, Fancd2os, Chit1, Aqp6, Snca, Smpd4, Rad51d, Borcs5, OR4A16, Fam221a, Spg7,
Mpp3, Nudt18, Fam186b, Slc13a1, Csdc2, Slc8b1, Ak3, Pla2g2e, Garin1a, L1cam, Kremen2, Ttll2, Vps39, Slc2a2, Arl2bp, Lgals8, Cnpy2, Dyrk1b, Ddx24, Cd248, Or6x1, Rcan1, Nyap1, Spink4, Tacr2,
Apba2, Cldnd2, Calcr, Capstert, Fuom, Cops6, Psma3, Ddah1, Ier3ip1, Clec2d, Prr12, Gsap, Coa6, Hsd3b1, Ppm1f, Wdr43, Igfn1, Six2, Slc7a8, Sdhaf3, Hif3a, Pdcd6, Myod1, Rnf103, Alpk2,
Brd7, Zc3h18, Slc4a3, Abhd3, DEFB105B, Pm20d1, DEFB129, Asic2, Or4k15, Xpc, Ppp6r3, Mdh1b, Rrad, CYP3A5, Pstk, Rps14, Zbp1, Kctd13, Rnf138, Lrrc24, Spmip6, Il17f, Ino80c, Ywhae, Atxn7,
Eif3a, Lrrc18, Pou4f3, Rab19, Cyp8b1, Cers6, Ttll3, Gprin3, Mob4, Pspc1, Kif3b, Nup160, Or1n1, Zfp36, Tac4, OR5H15, A4gnt, Gnpat, Samd8, Ggt6, Rassf6, Lrig1, Fa2h, Large2, Slc17a4,
Rasl11a, Ank2, ZNF780A, Aadac, Faap24, Vwa5b1, Lrrc26, Chmp2a, Or6c76, Oxa1l, Tsnax, Cks1b, Slc25a5, Aurka, Shld1, Ppp2r1a, Vsig8, Phka2, Il31ra, Glipr1l2, Gcdh, Ubl4a, Rab3a, Comp, Lsmem2,
Zp2, ZG16B, Filip1l, Vps9d1, Or5d18, LOC112694756, Nrsn1, Setd4, Ccdc157, Rgs6, Dohh, Tmem41b, Trim43b, Lasp1, Ncf2, Snrpc, Trmu, REG1B, Cd27, Tlcd3b, TAS2R41, Gcg, Luc7l, Dedd2, Map3k20,
Fam149a, Rnf168, Ccnb1, Ddx20, Ccr9, Esrrg, Vsx1, Lhfpl5, Erln, Sphkap, Odad4, Grap2, Srsf1, Mrpl37, Gm2a, Pcdhb16, Actg2, Bsdc1, Gabarap, Crip3, Klhl36, Ifnk, Nlrp4e, Arl13a, Fam185a,
Dhrs13, Tcirg1, Hrnr, Trim31, Dip2c, Ifnar2, Acad11, S100a13, Gpatch3, Cnot11, Spacdr, Ubald2, Cep89, Sppl2b, Gga1, Dtx3, REG1A, Bmp10, Bank1, Sfta2, Asl, Pcnx4, Aspg, Ptpn1, SERPINA3,
Pck1, Enpp2, Spata17, Cpa4, Smox, Zfp474, Ccdc160, UGT1A3, Atp10b, Trappc11, Actn3, Rhot1, Cd200r1, Sugp1, Xrcc6, Sh2b2, Lpo, Acsbg1, Frey1, Cd93, Gnptab, Or13d1, SSX4B, Hs3st2, Bcl7b,
Tpm3, Adap2, Olig3, Cdh19, Dmtf1, Dppa5a, Psmf1, Sltm, Plekhg3, Topbp1, Serpina12, Emp1, Lhx3, Akr1b10, Lzts2, Lrit1, Tmem35b, DYNLT1, Itpripl2, H1f10, Lrpprc, Kcnj15, Ubqln1, Ifi44l, Tub,
Acy3, C8g, Igsf11, Or5v1, Bcl2a1a, Rsad1, Cep55, Sf3b4, Tmem129, Klrc1, Ppp4r3c1, Men1, Hmg20a, Ube2j2, Pate1, Ssb, Nup188, Oaz2, Gypc, Dram1, Haao, Metrn, Bcl7a, Sbno2, Plin4,
Rnd2, Srp54a, Omp, Atf7ip, Nusap1, Tcaf2, Ak7, Blcap, Bckdk, Tmem268, Tmem232, Ndufaf2, Isca1, Myrfl, Tcta, Fastkd5, Pus1, Ube2s, S100a3, Mybbp1a, FAM86B1, Lrig3, Txndc11, Oxct2a, Msh2,
Rpp25, Rplp1, Pmch, Cox5b, Hephl1, Chic1, Cmtr1, CYP2A7, Csrp1, C1ql2, F13b, Ugt3a2, Parvg, OR5P2, Ackr4, Or10ad1, ZNF7, Prdx5, Lrp8, Slc4a1, Ambp, SERPINB3, Ets2, Serpinf1, Tmco1,
Myo3a, CYP2J2, Fam170a, Alyref, Galnt18, Rab37, Cbr4, Rin1, Tmem120a, ZNF44, Ythdf2, Siral2, Gsdmc, Etv1, Gmnn, Sh2b1, Galk2, Ctsk, Egr1, Cryl1, Scpep1, Ddrgk1, Sgca, Nrm, Cipc,
Tmem150b, Zfp28, Nr0b2, Slc13a2, Anapc7, Pinx1, Nsun6, Ccdc185, Or51q1, Slc26a1, Ppp1r3a, Smim35, Cela3a, Sbk2, Ndufc1, Pcare, Adsl, Ssbp2, Mansc4, Cycs, FAM25G, Tctn2, Prr9, H2ac4, Qrfpr,
Fkbp6, Srms, Ncbp2, KIAA1217, Crispld2, Taldo1, Gpr3, Ttc22, Fam228b, Nxnl1, Tff1, Inhbe, Naf1, Mast3, Iqcn, Atg7, Il15, Rec114, Acd, Tmem267, Fam110a, Ntmt1, Fem1c, Knstrn, Brix1,
Psmd1, Tbxa2r, Mov10, Ccnb2, Tmc6, Tbata, Rpusd2, Tex22, Sec22c, Chaf1b, Itih1, Wfdc11, Etfrf1, Rrp9, Cyp2s1, Fbxl18, Cpa2, Dolk, ZNF561, Trim72, Or4e1, Lmntd1, Galp, LILRB5, Rad54b,
Chrnd, Slc22a12, Smim40, Pdzd2, Kiss1, Spata31h1, Tubgcp6, OR2T5, Emc10, Ankrd60, Primpol, Onecut3, Zfp775, Muc16, SPATA31F1, Or6c6, Tor2a, Fbxl13, Msantd5, Rcan3, Pcdhb6, Sdr42e1, Necab1, Gstm1, Pnldc1,
Prkcsh, Gsr, Slc36a2, Cuzd1, Ambra1, Ola1, Alpk3, Fosl1, Krtap3-3, Stard4, Chek1, Aldh5a1, Nudt11, Nlrp1a, S100a1, Tmem235, Ift43, Fcamr, Pptc7, Gatad2b, Fitm1, Prkaa2, Fasn, Sack1b, Ghrh,
Oxld1, Kpna2, OR4C16, Adamts1, ZNF205, Med16, Prelid3b, Cmtm5, Ms4a1, OR10K1, Prps1l1, OR4C46, OR5K4, Or51e1, Oaf, Tmsb10, Uchl3, Pou2af3, Ces4a, Naa40, TMEM191B, Mgat4d, UTP14C, Coq9, Fads6,
Muc6, Otub2, Dct, Prickle3, Lgals4, Rragd, Btla, Ctrl, Anxa9, Krt80, SIAH1, Il12rb1, Prnd, Unc93a, Becn2, Clybl, Elapor1, Trmt9b, DEFB132, Cd55, Oc90, Fbll1, Vps33a, Vwa3a, Csf2,
Scamp3, Izumo1, Carmil3, Gramd1a, Btrc, Mmachc, Maz, Gda, Pgam5, Rpl11, Racgap1, Nadk, Macroh2a1, Abhd12b, Abcc6, Arb2a, Pom121l12, Mrpl41, Cdc42ep2, Tstd1, Eif1, Glod5, Git2, Cox6c, Rplp2,
Trim5, Hnrnpa0, Niban1, Cdc42bpg, Prss2, Ago4, Clpsl2, ZNF189, Pdzd8, Gins1, Slc25a14, Ccdc138, Pelo, Gpr157, Cd81, Ptgdr2, M6pr, Or8b12, Hypk, Ccdc42, CYP4F8, Cfap107, Lcn10, Tbr1, Tmem127,
Sdsl, C1d, Ttll11, Zfp128, Mlxipl, Clec5a, Iqgap1, GOLGA8G, KHDC1L, Colgalt1, Plekhg5, Or6k3, Dpep2, Asb6, Cc2d1a, Slfnl1, Icam4, Csf2rb, Oaz3, Nob1, Dip2a, Tnnt3, Rtn2, Lcn6, Gzmb,
Psapl1, Lrit3, Sel1l2, Tmem14a, Or5an1, ZNF845, Msl3, OR4C45, DNAH7, Ifrd1, Cnga1, Klk1, Degs1, Lmod1, ZNF892, Scn1a, Prss27, Or4c15, Rgs8, Tcea3, Atl3, Krt18, CYP4F2, Dnali1, Dph1,
Chek2, Ccdc60, Sbspon, Tnik, Dpagt1, Tmem204, Lefty1, Rcor2, Snph, Pxmp2, Tmem68, Cmbl, Nudt7, Hadhb, Arl15, Slc35e1, Tspan17, Hsd11b2, Tulp2, Enpp7, OR4X2, Stard3nl, Agxt, Trim45, Bscl2,
Tmed6, Calr, Homer2, Ly6g5c, Rbm8a, Slc27a2, Erp44, Or2a14, Prss50, Slc67a2, Kazn, Vcam1, Ldb3, Adgrg7, Hoxb8, Itgb3bp, Arl14epl, Or1j4, Hexb, Nppc, Tcf21, Fam13a, Trir, Hhipl2, Or4d10,
Cxxc5, Slc12a6, Ptges, Tor1aip1, Chrd, Lgr4, Sh2d3c, Cryba2, H1f4, Jakmip2, Camkv, Misp, Tmub2, Or2ag2, Emc8, OR5M1, Sesn3, Or4c11, Col14a1, Fbrsl1, Def8, OR8U1, Armc12, Adck2, Igsf23,
Ccdc54, Ermap, ZNF623, C1s1, Gpnmb, Npvf, Mrgprx1, TAS2R40, Clrn1, Tmem70, Mpdu1, Robo4, Vtcn1, Foxb1, Nox1, Mmp8, Pou1f1, Ercc1, Rgs18, Slc36a1, P2ry6, Tbx22, Gpr39, ZNF345, Triobp,
Nr2c1, Mrpl34, Tbc1d10a, Syngr2, Sos1, Galntl6, Colec12, Zfp276, Tnfrsf9, OR1A2, Acsm5, Larp4, Umod, Dpysl3, Zfp2, Zcchc9, Snx32, Alkbh5, Acot1, Timm21, Serpina9, Cubn, Eef2k, Rhoa, Mesp2,
Or5d3, Laptm4b, Rbm18, Serpinb13, Dcst1, Kmt2d, Susd3, Robo3, Veph1, Fbxo15, Slc16a7, Atp5f1c, Wdr5b, OR8G5, Mab21l3, Ociad2, Mul1, Mlc1, Zfp672, Cdk5, Esrra, Bhlha15, Atp4b, Blk, Myh14,
Hnrnpl, Snx29, Scoc, Sprtn, Rinl, Tctn1, Serpinh1, Fbxo40, Astl, Ano6, Dhdds, Gnmt, OR10H2, Ninj2, Cep70, Or56b1, Gbgt1, Otop1, Tmem147, Tent4b, Rab11fip5, Ankrd65, Katnbl1, Mrps34, Capsl,
Bace1, Ckmt2, Ech1, Tex29, Aebp1, Senp2, Mief2, Myh7b, PPP1R2C, Tmem230, Ptpn22, Mtfr2, CLCA4, Syt3, Zscan20, Mthfd2l, Pigh, Kctd20, Abcc12, Socs5, OR5AC2, Prpf4b, Rb1cc1, Metap2, Saxo1,
Erg, Plekhg6, Cilp, Pip5kl1, Plek2, VN1R5, Il11ra1, Ankle1, Tns4, Tcap, Matk, Mmrn2, Arhgap9, Cxxc1, Ptdss2, Tmt1b, Rad23a, Or10a3, Pla2g4c, TRIM6-TRIM34, Usp43, Nlgn3, Zfp771, Trpc4, Adam20,
Pym1, Qrsl1, Tmem171, ZNF665, Nanos3, St8sia5, Nebl, Xylb, Sult4a1, Loxhd1, Plau, Manba, Kif2c, Ogt, Oxgr1, Cfap126, Or8b8, Ifnl2, Lhcgr, Mtap, Pgls, Tssk4, Nol12, Vps13d, Polr1a,
Mrnip, Cyb5rl, Ccn6, Kcnj14, Rtl8c, Slc25a37, Cers2, Slc1a5, Rnase9, Tsen15, Pebp1, SPDYE21, Il27, Susd5, Tle5, Clhc1, Sdr9c7, Ndufa5, SULT1C4, Mrpl40, Hormad2, ISOC2, Enpp6, Tmem210, Mrps25,
Mgst2, Ccdc146, Galk1, Tob2, Crk, Ctsw, Avpr2, Gngt2, Elfn1, Wdr82, Ppt2, Grb14, KRT6C, Purb, Cldn14, Cavin3, Shisa5, Defb36, Cox7c, Sptbn2, Sord, Xdh, Pgap6, ZNF429, Sun3, Crebrf,
Stox2, Itga2b, Btnl2, Vdac2, OR7G2, Rdh13, Gpx2, Dgki, Psma7, ZNF233, Cmklr1, Metrnl, Zdhhc23, Sod2, Wfikkn2, Mrpl20, Nectin3, Fxyd2, Gphb5, Adcy8, Mipep, Pla2g2d, Hltf, Tceanc, Grb2,
PRR23B, Hnrnpc, Gml, Plbd1, Ak2, Hid1, Spint4, Prph2, OR2AP1, Tmem120b, Cdrt4, Rassf10, DEFB135, Tnfsf10, Pou2af1, Etv3l, LPA, SULT1A4, Or4d2, Tmem52, Ppp1r8, Rbm48, Ifi211, Gpha2, Dgkb,
Nsmf, Rab23, Cdhr5, Slc35f3, Pcbd1, Ndufa6, Ndufs8, Nudt13, Slc10a1, Tktl2, Micos13, H1f5, Mitf, Fmo4, Adora3, Arhgef7, Eda2r, Ldhc, HBA2, Trnau1ap, Tirap, Rpl3l, Tonsl, Mpz, Sox11,
Acsl1, ZNF280B, Selenop, Rnf7, Snx14, Il25, Tyw3, Tspyl1, Msmp, Pebp4, Cox6b1, Ms4a18, Nav2, LOC107987479, Slc34a1, Nat8, Upk1b, A2m, Grpr, Rnasek, Tm4sf19, Csf1r, Siglecl1, Ugt1a7c, TPD52L3,
Prx, Wdsub1, Tdrd5, Sfmbt2, Pml, Pcdh1, Fgr, Lgi4, Ell2, Itga11, Ptpn3, Shbg, Tnfsf14, R3hdml, Mtss2, Wdr33, Cndp1, Prpf4, Srsf3, Ngef, Acot9, Lzts1, Sctr, Cplane1, Hibadh,
Rita1, Mtx1, Trub1, Ccl8, Ankrd61, Slc5a2, Gpn2, Ubox5, Elf3, Gpcpd1, Dbr1, Wdr55, Ect2l, Sectm1b, Osbpl7, Ltbp1, Exoc8, Tmem131l, ZNF850, Ercc4, Ncf4, Ndufa2, KRTAP4-5, Mfsd11, Champ1,
Rnf212b, Adamtsl1, OR7D4, Gemin6, Wfdc3, Upp1, Rflna, Cluh, Cct6a, Zfp148, Ccdc187, Ppp6c, Gcc1, Lrrc15, Depp1, Fahd2a, Eef2, Ccdc70, Chia1, Clec10a, Alad, Paqr7, Atp5me, Ldaf1, Ucp3,
Cd96, Slc17a7, Adgre5, Tox4, Syt15, Tifab, Dipk2a, Rap1gap, Lypd8, Apobr, Nwd2, Slfn14, Tmem47, B3gnt7, Polr2f, Wdr49, Cd151, Ap4e1, Twnk, Cngb1, Npc1l1, Ndufv3, Vpreb1a, Brdt, Or11h4,
CMTM2, RSPH3, Ttf1, Or8k3, Slc24a1, Gdi1, Abhd8, P2rx1, Pop7, Epx, Kifap3, Krt82, Cfap73, Klhdc10, Atp10a, Sfpq, Or51e2, Gpx4, CCL21, OR5T2, Dpep3, Zfp580, Fry, Rps27a, Fam177a,
Tmem14c, CENPS-CORT, C8b, Anapc15, Bdp1, Atp13a1, Ramp1, Reep5, Rabepk, ZNF266, Cpne4, Map4k5, Galt, Dnajc16, Sirt7, Or8d1, Fam50a, Cxcr1, Pnma8a, Tinag, Cdk2ap2, Itga7, Htr2c, Tipin, Cd19,
Dido1, Krtap11-1, C1qtnf6, Entr1, Ccdc201, PWWP4, Actl9, Etfbkmt, Slc22a5, Rtn4ip1, Hpd, Ptpn20, Xkr8, Mageb6-ps, Fbxl15, Tnfrsf14, Grxcr1, Krt17, OR2A4, Or56b2, Slc16a11, Naaa, Fbrs, Dusp28, Cd300c,
Selplg, Psme1, Rrn3, CTAG1B, Utp6, Garin5a, Zkscan5, Srebf2, Batf3, Eno1, Esco2, Pcdhb14, Slc6a20b, Elp5, Cxcl10, Vdr, Slc17a5, Tafa2, Abcg5, Frmpd4, Zmynd19, Zfp354a, Gpr75, Ucn2, Mier3,
Il17rd, Tbc1d13, Pfkl, Rbp7, Tbx6, Fpgs, Sfxn5, Rai1, Furin, Oas1b, Prl, Pde6g, Abhd11, Oser1, Polr3b, Faf1, ACSM2B, Usp37, Tbl3, Hsd17b10, PPP1R2B, Stard10, Ash2l, Leprot, Mkks,
Acad10, F7, Nprl3, Chpt1, Snap47, Nrp1, Bub1b, Clec16a, RAET1G, Rtl6, Efcab11, Arl14, C1qtnf5, Dennd2d, Itgb1bp2, Apoc3, Mocos, Pmvk, Rnf146, Timeless, Pla2g2a, Cabp2, OR10G2, Grin2d, H1f7,
Snrpf, Tafazzin, Fam53c, Elob, Rnps1, Pth1r, CYP4F12, Gemin8, Speg, Lim2, Mrgprg, Zkscan4, Auh, Ca5a, Resp18, Myo1h, Cdca8, Ghitm, Cdpf1, Angptl8, Cldn6, Dok7, Ctsa, Pde4a, Mpc1,
Cyp1a1, Uxt, Cfap90, Mrpl58, Rasal3, Rdh16, Ndufab1, Mroh7, Man2b1, Trappc2, MS4A6A, Hbq1a, Slc2a12, Eif4g3, Mknk1, Rcsd1, Flt1, Cxcl3, Atxn2, Crls1, Notch1, H2bc1, Rrp1b, Csnk2a2, H2bc4,
Zcchc12, Aldh4a1, Smarcd1, TCP10L, Umad1, Ly6g6f, Otop3, Tgm3, Sox15, Eid2b, Cd79b, Traf4, Zfp536, Src, Rcan2, Rgs7bp, Meiosin, Nlrp9b, Mmp25, Birc7, Dcstamp, Syne1, Cdnf, Defa6, Ccnyl1,
Tnfsf13, Ndfip1, Ywhah, Gp9, Pmel, Fxyd1, Tnni3, Chga, Nags, Mcrip2, Kin, Apold1, Helz, Obp2b, Lamb3, Cog8, Cnrip1, Klhdc8b, Uri1, C1qtnf1, Phkg2, Eif1ax, Tmem35a, Cep170b, Atad3a,
Pth2r, CST9L, Stx1a, Mvb12a, Tnfrsf18, Angpt1, Tex35, Znrf1, Wdr76, Calhm3, Ndufaf6, St6galnac1, H2ab2, Oxtr, H2ac19, Swsap1, Ciapin1, Tinagl1, Kcnrg, Snx10, Lgals3, Dnaaf3, Fblim1, Gnb3, Gbp6,
Abcf1, Derl2, Cacna2d4, U2surp, Tpbgl, Fabp4, Ankar, Or2d3, Fkbp7, Apoc4, Aasdh, Gpam, OR4C6, Crx, Minar2, Arl2, Sell, Atosb, Maea, Exo5, Gar1, Tango6, Wbp1l, Unc13d, Ccdc127,
Krtap26-1, Elane, Nanog, Atf4, Ghrl, Bpifa1, Sult2a1, Fam110d, Plcz1, Snta1, Bpifb1, Ska2, Lrrk2, Hsd17b6, CALML5, Hspb9, Shmt1, Map3k21, Sun5, Ptcd1, SLCO1A2, P2ry13, Tmt1a, Sf3a1, Abcc10,
Plk1, Tubb2a, Sntb2, Or6c68, Cyp7a1, SLC60A2, Pik3c2b, Zfp142, Msh3, Eci1, Bcs1l, Stk4, Rasgrf1, Slc26a6, Cfap70, Adipoq, Slc25a45, LGALS7B, Gpr171, Ubp1, Ercc8, Ttc3, Pirt, C1qtnf3, Hsp90ab1,
Sycp3, Slc39a2, Npdc1, Adgrf1, Fndc11, Hells, Pank3, Cbr1, Gmpr, Npsr1, Tmem37, Casp8ap2, Izumo2, Gpr26, Rbm19, Gprc6a, TAS2R10, Trappc12, Cby2, Rnf185, Ferd3l, Kctd14, Trip6, Bin2, Phf20,
Ephx2, Crcp, Bpifa2, Fam120a, Vwc2, Pskh1, Cst3, Zfp787, Mecom, Lamc3, Prr36, Unc13b, Ggh, Hfe, Cidea, Oip5, Diaph2, Tyw1, Ap3m2, Cdsn, Fam163b, Cwc22, Rpl7a, Ccm2, Cacybp,
Slc18a2, Adh7, Wtap, LY6S, Adcy10, Gsta5, Lcn9, Rsph1, Qars1, Vps13c, Slc35f6, Ndufs4, Ubqlnl, Il22, Chmp6, Gabpb1, Castor1, Txndc8, Ttc23, SGO2, Ifna7, Klhdc7b, Ap2b1, Alx1, Hykk,
Dhx32, Psmc3, Rnf222, Fank1, Alas2, Cylc2, H1f0, Cpb1, Rnaseh2a, Rbck1, Ctdsp2, Lratd2, C3, RBMY1D, Orm2, HBE1, Col5a3, Ranbp10, Msantd7, Ccnl2, Slc39a5, Dbt, Trak2, Prkcq, Cdh15,
Ptrh1, DEFB136, C4a, Antxr1, Mrpl55, Artn, Mpeg1, Hspb7, Aqp8, Gjc3, Pikfyve, Dtx2, Pex16, Gnptg, Gmip, Atp6v1g3, Cope, Mfn2, Cd209a, Commd1, Trap1, Acsl5, Tnfsf13b, Mpl, Pou5f2,
Llgl1, Kank1, Zgpat, Emp2, Dclk3, Cpsf4, Havcr1, Nmu, Rhod, Rsph6a, Tnip2, Fscn3, Slc4a2, Uqcr11, Wsb2, Ppt1, Iqsec3, Bcl3, Stat5a, Lnpep, Hira, Abcb1b, Cdv3, Ndufb6, Rgs16,
Rbfa, Aoc3, Gorab, Acot6, Wdr7, H4C15, Lpin1, Ahcy, Nppb, Camsap3, Il1a, Mag, Steap2, P2ry4, Ehmt2, Neurog1, SLC35E2B, ZNF483, Mroh1, Fos, Plekha2, Krt1, Gapdh, Nr4a1, Ppp4c,
Adra1a, Entpd4, Nectin4, Septin12, Ppp3r2, SERPINB1, Eps8l1, ZNF77, Gsdme, Ubiad1, Nup205, Zswim1, Ndufa1, Bspry, Acsl6, Tprn, Ppp1r3g, Gpatch4, Pcdha6, ZNF324B, Cox17, Pah, Pla2g4b, Insig2, Gas2l2,
Zfp92, Klhl25, Nup155, Tmem25, Clrn3, Zbtb47, Klrb1, Krt33a, Allc, Lamtor1, Cd209b, Yeats2, OR14C36, Foxred1, Homez, Zfpm1, Dcaf12l2, Fastkd2, Usp39, Smco1, Rln3, Fam168b, Rab11fip2, Ints1, Dner,
Bcas2, Ergic3, Ntn5, Becn1, Foxred2, Spam1, Fam163a, Dcaf1, SUPT20HL2, Cmc4, Slc6a3, Aurkb, FTL, OR8H3, Fpr2, Idi2, Tlx1, Gabarapl1, PNMA6F, Pcolce, Tmem8b, Lypla1, Tbc1d10c, Flii, Mcm5,
Oit3, Prm2, Myh15, Rsph4a, Mplkip, Pgm1, Gpd1, Igflr1, ALPP, Mageb2, Gnpnat1, Tmem86b, Ass1, Ccdc91, Pole4, Nanos2, Eps15l1, Retnlb, Meiob, Lsm3, Dnase1l3, Mep1b, Enc1, S100a9, Tmcc3,
Med23, Lnx1, Olfm1, Carnmt1, Irgm1, Dync1i2, Tmem179, Trim40, Or51m1, Herc6, Asgr1, Xxylt1, Pzp2, Cd63, Col6a1, Or2w3, Magea10, Gtf2h3, Arhgap32, Tmem61, Cspg4, Bhmt, Dgka, Armc9, Scarb2,
Eid2, Popdc3, OR5T3, Pigr, Ceacam20, Atf7ip2, Tex264, Pcdhb3, Aoc1, Rhoc, CSHL1, Ttc39c, Rab3gap1, Vps28, Hhatl, Glipr1l1, Tmprss11a, Psmd3, P3r3urf, Rbm17, Mrpl16, CLDN34, Commd9, Lgsn, Ift172,
Smim44, Dnaaf6, Tbc1d2, Dph7, Ang, Dlgap3, Rsbn1l, Csrnp1, Hp1bp3, Gdap1, Usp45, Bcas1, Golt1a, Asf1b, Rnf183, Itm2b, Ano7, OR11L1, Klhl41, Slco2b1, Arpc1b, Supt7l, Or4s2, Sult6b1, Wdr88,
Rab33b, Kti12, Adgrg1, Tmem87b, Cd52, Zfp239, Tbc1d7, Arl4c, Slc28a2, Slx4ip, SLC22A9, Slc6a12, OR7A17, Acot4, Rbl1, Pmpca, Adgrb1, Nova2, Cfap77, Zfyve19, Myl3, Fam98b, Krr1, KRTAP13-3, Catspere1,
Mrap2, Aldh1a3, Tusc2, Edn3, Cox7a1, ZNF395, Mdm4, Nhlrc1, Kncn, Snx3, Eif2b1, RFPL4AL1, Sacs, Mfsd2a, Gpr12, Inka2, Ube2m, Crisp3, Slc7a2, Ncoa4, Fam240a, Cstb, Nop10, F2rl2, Pnpo,
DEFB121, Proc, Plppr3, Ilf3, Ppp1r9a, SPIN2B, Barhl1, Rimklb, Foxg1, Pigo, Maob, Treml4, Smco2, Oprm1, Ipcef1, Slc22a7, Melk, Ssu72, Sh3bgrl, Guca1b, Psme4, Slc25a21, Mrpl23, Slc25a12, SLCO1B1,
Ugcg, Or5k3, Xcl1, Psmd9, Tlk2, R3hdm2, Mrpl18, Uhmk1, Cemip, Abca2, Mllt10, Pard6a, ZNF724, Zmat1, Pcdha8, LCE7A, Cavin1, Erlin1, Lsm10, Tmem100, Ak8, Glt6d1, Nme1, Hadha, Lifr,
Dera, Fbxo42, Noa1, Col25a1, Zcchc7, Mllt11, Acacb, Kcne5, Iqcb1, Mterf2, Pitrm1, Asb15, Hcn2, Sap18, Nhp2, Ldhd, Ptprq, Acot12, Or5b3, Avil, Cwh43, FAM9B, Or2h1, Gnb5, Hoga1,
Serpinb6a, Gja8, Rgs9bp, Pjvk, Bean1, Guca2b, Kcnk7, Dydc1, Ftcd, Kdm5d, Soat2, KRTAP4-12, Arl5c, Dnajb12, Csta1, Nktr, Nfe2l1, Dkk4, Pram1, Abcb8, Ifng, Ndufa7, VN1R4, Cox5a, Fundc2,
Ppp2r5a, Clec4f, Nudt15, Smim26, Polr2c, Cd180, Col19a1, Tlr9, Flt3l, Hapln4, Fbxo32, Ly6g6c, Tpo, Pnma8b, Tsr3, ZNF34, Cops2, Rab15, Capza1, Lyzl6, Tesk1, Gramd2a, Il34, Osbp2, Slc8a2,
Cdx4, SERPINA1, Brip1, Ctsb, Matcap2, Hmox2, Kifc1, Oosp2, Tnk2, Stk24, Erap1, Gars1, Sh3yl1, Ifnar1, Nutm1, Flvcr2, Slc25a3, Ltf, Or1r1, Srsf2, Rbm25, Kcnmb1, Plod1, Foxd4, Gpatch2,
Krt78, Gas2l3, Krt27, Aplp1, Ebf2, Gng10, Trim13, ARPIN-AP3S2, Dsc3, Cox7a2l, Sigirr, SFTPA2, Sh2d1b1, Imp4, Ccdc137, Mcat, Rnf20, Ccdc188, Ndufs7, Fance, Asah1, Ppp1r9b, Hyal2, Abca5, KRTAP4-3,
Leo1, Lrrc14b, Serpina1f, Asb18, Sri, Dusp12, OR2A1, C1ql4, Msrb1, Syne4, Mllt6, Rxra, Med12, Fbxo45, Srsf5, Zbtb32, Slc12a7, Or4f17, Hspbap1, Pcdhb5, Trpm1, Ahsa1, Cdc5l, Pcdhb15, Ap1m2,
Il1r2, RBAK-RBAKDN, Fgfr4, C1ra, DEFB115, Scaf1, Rfxap, Wwox, Uck1, Sap25, Mapk13, CCL23, Ptpra, CES2, Nkain3, Abo, Fuca1, Adrm1, Vps72, Rab2b, Muc5b, Crlf3, Eif5, Hydin, Kifc3,
Pfn4, Ybx2, DEFB4B, Sirpb1a, Tmem259, Stard6, Dnttip1, Klk13, Cabcoco1, Slc38a1, Mterf4, Fbxo34, TAAR8, Copg1, Exoc3l, Tubb4a, Sdha, Irf4, Ccdc195, Phyh, RNF113A, Ift70b, Crabp1, Zdhhc11, Tbcb,
Impg1, Saraf, Tmc8, Or6b3, Ckb, Casp9, TAS2R3, Polr1b, Rmnd1, Tank, FAM236B, Gdpd4, Arhgap40, Spats2l, Gigyf1, Prkci, Col4a4, Abcg4, Fdx1, Ciao1, Itpa, Crtam, H2al3, Idua, Tpcn2,
Usp22, Smyd1, Phf11, Cdc6, Casq2, Enpp4, Alkbh7, Or52n2, KRTAP10-11, Serpinb9, Myadml2, Gstt4, Or2w1, Colgalt2, Prr22, Sepsecs, Stat4, Tmigd3, Phb1, Or52d1, St3gal4, Atp1a2, Morn2, Klhdc7a, Eif4ebp3,
Kcnj16, Cpeb3, Abl1, Ifit1bl2, Eef1akmt1, Med22, Zswim2, Ddx49, Dpp4, Wdcp, Foxj3, Epgn, Clcnka, Ric3, Bgn, Kcnmb3, Cfap97d1, Smim22, Ubqln3, Sumo2, SLFN12L, Taar1, Traip, Gpr35, OR5F1,
Cables2, Clpb, Scnn1a, Rragb, Ptpn18, Gnat2, Dhrs7b, Mfsd6l, Ednra, Fndc8, PRAMEF7, Clca2, Prr15, Zmat3, Casp3, Efna2, Slc25a41, Kcnu1, Galntl5, Crybb1, D2hgdh, Potefam1, Dqx1, Aff3, Cdk19,
Tex13b, Fam240b, Chrm5, Azin2, Snd1, Gcn1, Fbln5, Rimbp2, Upf2, Efcab10, Farsa, Plpp3, Mgrn1, Egfl7, Cc2d2a, Bclaf3, Otog, Rag2, Morn3, Crygn, Cttn, CLEC4C, Zmat2, Bphl, Rnf213,
Ip6k1, Smyd4, Pkn3, Liat1, Pacs2, Gmps, Litafd, Wdr86, Cd300lf, Mfap1a, Slc23a1, Or3a1, Edn2, Wdr4, Selenbp1, Uts2b, Bag6, Morn5, Zfp212, Prickle1, Nap1l4, Gba1, Pfas, ZNF23, Slc25a18,
Pdilt, Inhbc, Adhfe1, Tceal6, Rnase12, Fam131c, Hspa1b, Krt25, SMIM47, Or52r1, Cep135, Uqcrc1, Cebpzos, Trp53rkb, Itsn2, Sar1a, Sigmar1, Rsl24d1, Kcnt1, Clec11a, Mertk, Micos10, Ca6, Meltf
